Spinal Cord Diseases
Homo sapiens, Harmonizome dataset CTD Gene-Disease Associations

Link: http://ctdbase.org/detail.go?type=disease&acc=MESH:D013118
Set type: disease
Association: gene-disease associations by manual literature curation
Measurement: association by literature curation

Genes (578):
ADA, MTHFR, APP, TNF, CASP3, IL6, CDKN1A, CCL2, ABCB1, IL1B, BCL2, RELA, RAMP1, TGFB1, FAS, ABCC1, IL1A, CAT, IL10, SOD2, NR3C1, TFAP2A, BBC3, DCN, CXCL8,
TNC, MAPK1, AXL, ALB, MMP3, IFNG, TAGLN, COX6A1, BMP4, PRL, DHFR, CYP3A4, CDK2, BAX, ATF3, GCLC, ASS1, IL2, MAPK3, CDKN2A, HSPA8, KRT8, SPP1, VLDLR, LAMB3,
CASP8, CDKN1B, TP53, MAPK8, MGMT, VCAM1, GEM, CCNE1, FOS, NFKB1, CDKN1C, HMGCS2, GFAP, CTSL, PF4, BCL2L1, HIF1A, EGR1, JUN, SLC3A2, SPARC, G6PC1, CCND1, NR1I2, CALR,
FBN1, TNFAIP3, PLA2G4A, RAD51, THBS1, PTGS2, ABCC3, TLR4, IL4, SRXN1, ITGAM, COL3A1, MT-CO2, EDNRB, HADH, NOS2, GPC1, ODC1, CDKN2C, ABCG2, FASN, TAC1, COL1A1, NOCT, ABCC2,
CYCS, CD44, CCNA2, TIMP2, VEGFA, CTSD, AHCY, NRP1, COL1A2, TNFRSF10B, GSTP1, ALDH2, MTR, IL12B, MAPK14, POSTN, TYMS, GAMT, EDN1, KDM1A, MFGE8, CYP2E1, IGFBP3, MT2A, MPO,
ECHS1, SOCS1, PIWIL2, DDIT3, ATF5, PFKP, RCAN1, FHL2, AKT1, LAMC2, SLC1A5, CYP1A2, NES, ITGA5, MTHFD2, S100A8, TIMP1, ALOX5AP, GLS, H2AX, EPO, TYMP, PRC1, ABCA5, CASP7,
NFKBIA, GSR, VIM, CLU, FASLG, EPCAM, ASNS, CEBPB, IER3, MAP2, RRM2, IRS1, CD83, CD151, SLC4A2, CYLD, CCND3, STC2, CSE1L, CCNB1, KIF9, ABCC5, GPX3, CACNA1A, FLNC,
PDCD5, EIF4EBP1, NBL1, LPL, COL4A1, HSPB1, CNR1, GSTM1, TGFBR3, FCGR2A, ECH1, MARCKS, CXCR4, F3, SOD1, MIR15A, GPR176, MT-CO1, ACTA2, E2F1, PCNA, PTGS1, FBLN5, MAPK9, CHEK1,
PARP1, ACO2, IFI30, SLC25A1, STAT3, CD14, SLC22A5, CDKN3, UNG, ISLR, NIBAN1, SRGN, PCDH7, GHR, MAP3K6, DIABLO, SPON1, KCNQ4, SYT7, WNK4, KLF4, BECN1, HMOX1, NFE2L2, PIGA,
ATG3, RRM2B, TPD52, LGALS1, MSMO1, F2, ABCC4, SLC2A6, HPGD, PLSCR1, TUBA4A, ANKRD1, SLC22A1, SLC40A1, ACKR3, GRB10, BTG3, GPX1, CASP9, MT1A, RHOJ, CDK1, LAD1, GUCY1B1, SRM,
COMT, CASP4, MT1E, PPARG, MMP2, MCAM, GSTM2, CXCL1, LEP, EGR2, BUB3, IGFBP5, BMAL1, DUSP10, NGF, SLC25A4, NOL3, ZIC1, CCN2, ALAS2, IL5, PLAT, TGFBR2, ARHGDIA, COL6A3,
ATP2A2, BNIP3, GADD45A, APOE, BBS4, GJA1, TIMP3, PRKCB, FHL1, IDH2, LEF1, MARS1, HNRNPF, MCL1, KDM4B, WNT4, LTBP2, RGS17, SYP, ANXA5, KCNH2, XIAP, APOB, ACACA, ARHGAP22,
SEPHS1, PROM1, TCF7, CCNG1, BCL2L11, STAR, DUSP3, SFXN4, RB1, RBP4, MDM2, CRH, CFD, NDUFS8, MATN2, RGS4, ANXA1, CCNB2, HSPA1A, TNFSF10, CHAC1, SDC4, IL1RN, NPY, POR,
FBXO32, LHB, TRIM63, CCN4, PRPH, KLF13, ARHGEF2, ADAM19, NME1, SMAD7, SERPINE1, MAOA, CYP2B6, PCK2, EMP1, ST14, CRABP1, FRMD4A, PRDM1, SPHK1, KLF5, FYN, PTGER4, TAT, MME,
AKT2, HMGN3, NUPR1, SMOC2, TUBA1A, NEXN, LHFPL6, MMP13, ERBB3, CD68, SLC22A7, FNDC3B, GAS6, CCND2, TFF1, SLC20A1, HSPA2, ERBB2, EZR, DKK1, FKBP1B, BTG2, HMGCS1, P4HA2, RASL11B,
ARRDC2, ID2, GJB1, CPT1A, GUSB, PKP2, BSCL2, CDH3, SLC22A3, TSNAX, PSAT1, TAFA5, MMP9, DDIT4, HSD17B4, PCOLCE, NOG, SLC19A2, NID2, ATP5F1D, EFHD1, DKK3, KCNK1, UCP2, FABP4,
GBP1, STX3, KRT19, ADCY7, ABHD2, NFE2L1, BUB1B, PPARA, BDNF, RIPPLY3, EMP2, COTL1, HS3ST3A1, CXCL5, PLK1, CA12, SFXN1, FSCN1, MTHFD1, COL8A1, BIN1, CASP1, NEFL, E2F3, SLC7A7,
CLDN7, MXI1, DSC2, BNC1, TIMM8A, NOS3, FADS2, HDAC1, MASP1, CDK7, STK39, SPSB1, FCER1G, THBS2, HMGB2, FOXO1, QSOX1, ERCC1, GRK5, RGS1, SNAPC3, TMEM134, SLIT2, HRK, TRPV1,
GSK3B, SLC22A2, FTL, B2M, CTNNB1, HSPD1, ARL6IP5, FSTL1, SLC13A3, MCM2, BIRC3, MSN, PALLD, COX5A, BGN, GPX4, PTPRD, LOXL1, VKORC1, ISYNA1, CALCA, SRC, MIR150, KCNG1, FLNB,
KCNG3, CYB5A, CPSF1, GFRA1, GSTT1, MBP, PMF1, IL20RB, CYP1B1, ITGB2, ZFP36L2, BCL2L2, FLT1, CASP12, FMO2, IFITM1, OLFML3, ASPH, AK1, IER5, ATN1, OAT, MDK, TPM1, MELK,
AK2, SLC7A2, PA2G4, IDH3A, CD36, USP2, CIAPIN1, HSPA12A, SOX3, SCFD2, SULT1A1, TOP2A, PTEN, MT1G, GADD45G, SLC16A3, LMCD1, TUBB, LUM, PROCR, REM2, PGM5, HSPA5, STAT1, BCAN,
MYC, ITGB5, COL5A2, MYH10, POLA1, CDK6, NPPA, FGF2, PDGFRB, HIF1AN, PCSK1N, LILRB3, MOK, OSBPL10, KANK4, RAPGEF5, LPAR1, TFRC, GNAI2, S100P, TNFSF9, PSAP, ACADVL, ADD3, ESR1,
RGS2, AMFR, ATP10D, PTPRM, TFPI2, PKM, SLC22A4, ITGB1, PTMA, ICAM1, ARHGEF26, NDUFB9, CDC20, SLC25A29, APAF1, SPINK5, AIF1L, DUSP1, NTNG1, ARHGAP10, ACTC1, RFC3, MGST2, SLC1A4, RELN,
RASGRP2, DYRK3, RARA
